Organism: Danio rerio
Source: FishEnrichr library GO Biological Process GeneRIF Predicted zscore
Set type: genes predicted for the term from their co-expression with genes already linked to it

Genes (45):
npas4a tlr20.2 atp6v1b2b gja1b fabp7a cplx2a s1pr1 s100b elovl4a stmn4 slc1a2b sim1a maptb cnbpb smad9 ldb2a pth2 mstna mlc1 clstn1 egfra nr2f1a kif3a ptmaa mif
crhb atp6v0cb nsfa snap25a hsp90aa1.2 qki2 npy draxina jdp2b fgf1a get1 elocb mul2 tcf7l2 vegfaa slc4a4a hsp70.3 asic1a fosab tlr1

Gene list: snRNA metabolic process (GO:0016073)
